Organism: Homo sapiens
Source: MSigDB 2026.2.Hs, Human Phenotype Ontology

Members (10):
ZNFX1, SLC7A7, WAS, MPL, GNA14, SLC30A7, FYB1, NHEJ1, KIF15, HOXA11

Gene set: HP_MEGAKARYOCYTOPENIA
Megakaryocytopenia. A reduced count of megakaryocytes. [https://orcid.org/0000-0002-0736-9199]
Exact source: HP:0005548
